Organism: Mus musculus
Source: miEAA, miRBase Seed family mature

microRNAs (1):
mmu-miR-6919-5p

microRNA set: AGGCCAC
